stk11
Homo sapiens, Harmonizome dataset GeneRIF Biological Term Annotations

serine/threonine kinase 11. This gene, which encodes a member of the serine/threonine kinase family, regulates cell polarity and functions as a tumor suppressor. Mutations in this gene have been associated with Peutz-Jeghers syndrome, an autosomal dominant disorder characterized by the growth of polyps in the gastrointestinal tract, pigmented macules on the skin and mouth, and other neoplasms. Alternate transcriptional splice variants of this gene have been observed but have not been thoroughly characterized. [provided by RefSeq, Jul 2008] (NCBI Entrez Gene Database, 6794)

Set type: biological term
Association: gene-biological term associations from literature-supported statements describing functions of genes
Measurement: association by literature curation

Genes (7):
- CHEK2 (checkpoint kinase 2)
- TUSC3 (tumor suppressor candidate 3)
- CYP19A1 (cytochrome P450 family 19 subfamily A member 1)
- PTEN (phosphatase and tensin homolog)
- STK11 (serine/threonine kinase 11)
- TP53 (tumor protein p53)
- PALB2 (partner and localizer of BRCA2)
